# single-stranded telomeric DNA binding

Organism: Candida tropicalis MYA-3404
Source: Gene Ontology annotations
Aspect: molecular function
Evidence codes: IEA electronic annotation

Binding to single-stranded telomere-associated DNA.

Genes annotated directly (1):
- RIM1 (Rim1p): enables, IEA

Identifier: GO:0043047
Synonyms: telomeric ssDNA binding
Parent terms: is a telomeric repeat DNA binding; is a sequence-specific single stranded DNA binding
